semicircular canal fusion
Rattus norvegicus, Gene Ontology annotations

Creation of the central hole of the semicircular canal by sealing the edges of the pouch that forms during the process of semicircular canal formation.

Identifier: GO:0060879
Parent terms: is a tube closure; part of semicircular canal formation
Aspect: biological process
Evidence codes: ISO sequence orthology

Genes annotated directly (1):
- Fgf10 (fibroblast growth factor 10): acts upstream of or within, ISO
